kinesin complex
Homo sapiens, Harmonizome dataset COMPARTMENTS Text-mining Protein Localization Evidence Scores

Any complex that includes a dimer of molecules from the kinesin superfamily, a group of related proteins that contain an extended region of predicted alpha-helical coiled coil in the main chain that likely produces dimerization. The native complexes of several kinesin family members have also been shown to contain additional peptides, often designated light chains as all of the noncatalytic subunits that are currently known are smaller than the chain that contains the motor unit. Kinesin complexes generally possess a force-generating enzymatic activity, or motor, which converts the free energy of the gamma phosphate bond of ATP into mechanical work. (Gene Ontology, GO_0005871)

Set type: cellular component
Association: protein-cellular component associations from automated text-mining of biomedical literature
Measurement: association by text-mining

Genes (54):
- COA8 (cytochrome c oxidase assembly factor 8)
- JAKMIP1 (janus kinase and microtubule interacting protein 1)
- KIFC2 (kinesin family member C2)
- KIF16B (kinesin family member 16B)
- RAB11FIP5 (RAB11 family interacting protein 5)
- KLC3 (kinesin light chain 3)
- SYBU (syntabulin)
- KIF5B (kinesin family member 5B)
- KIF5C (kinesin family member 5C)
- KLC2 (kinesin light chain 2)
- RBM8A (RNA binding motif protein 8A)
- KIF1C (kinesin family member 1C)
- FEZ1 (fasciculation and elongation protein zeta 1)
- KIFAP3 (kinesin associated protein 3)
- DCTN1 (dynactin subunit 1)
- PARD3 (par-3 family cell polarity regulator)
- ODF1 (outer dense fiber of sperm tails 1)
- CENPE (centromere protein E)
- MAGOHB (mago homolog B, exon junction complex subunit)
- MAGOH (mago homolog, exon junction complex subunit)
- DLGAP5 (DLG associated protein 5)
- KIFC1 (kinesin family member C1)
- KIF11 (kinesin family member 11)
- APLP2 (amyloid beta precursor like protein 2)
- RACGAP1 (Rac GTPase activating protein 1)
- COPB2 (coat protein complex I subunit beta 2)
- ECT2 (epithelial cell transforming 2)
- KIF4A (kinesin family member 4A)
- KRT4 (keratin 4)
- KCNC1 (potassium voltage-gated channel subfamily C member 1)
- NDC80 (NDC80 kinetochore complex component)
- STAU1 (staufen double-stranded RNA binding protein 1)
- SPAG9 (sperm associated antigen 9)
- KCNA5 (potassium voltage-gated channel subfamily A member 5)
- PSEN1 (presenilin 1)
- KIF3A (kinesin family member 3A)
- KIF1A (kinesin family member 1A)
- STMN1 (stathmin 1)
- RAB11A (RAB11A, member RAS oncogene family)
- DCTN2 (dynactin subunit 2)
- PKN1 (protein kinase N1)
- SLC25A16 (solute carrier family 25 member 16)
- MYO6 (myosin VI)
- PAK1 (p21 (RAC1) activated kinase 1)
- TFRC (transferrin receptor)
- NTF3 (neurotrophin 3)
- DNAH8 (dynein axonemal heavy chain 8)
- EEA1 (early endosome antigen 1)
- LGALS4 (galectin 4)
- RAC2 (Rac family small GTPase 2)
- SOD2 (superoxide dismutase 2)
- SMAD4 (SMAD family member 4)
- GSK3B (glycogen synthase kinase 3 beta)
- MYO5A (myosin VA)
